Organism: Rattus norvegicus
Source: Gene Ontology annotations
Aspect: molecular function
Evidence codes: EXP inferred from experiment; IEA electronic annotation; ISO sequence orthology

Genes annotated directly (1):
- Pgp (phosphoglycolate phosphatase): enables, EXP PMID:26755581; IEA; ISO

GO term: sn-glycerol 1-phosphatase activity
Catalysis of the reaction: H2O + sn-glycerol 1-phosphate = glycerol + phosphate.
Identifier: GO:0000121
Parent terms: is a phosphatase activity
